Organism: Homo sapiens
Source: ChEA3 tissue library, all tissues
Content: genes co-expressed with the factor in samples of this tissue

Co-expressed genes (300):
SIX1, HOXD10, FZD1, WIF1, DKK2, PNMA5, SCN4B, AC009336.19, SOSTDC1, CDC50B, HOXD9, MEOX1, TMTC2, POU4F2, HOXD1, EDNRA, HOXD4, TGFB2, EPHA5, COL5A2, ADAMTSL1, EMILIN3, PKDCC, MAGEA4, TNFRSF19,
ANXA1, TBX2, NR2F1, PCDHGB1, TSPAN9, KANK4, OSR1, NR2F2, ADGRA3, SIX4, ENPP6, OLFML1, HOXD3, CBLB, COL14A1, NFATC4, PRKD3, CACNA1G, HOXC12, HOXD11, EBF2, ANKRD26P1, RP6-24A23.6, COL16A1, ECEL1,
AMOTL1, DDR2, HSPA12A, TLE1, SPRY2, COL3A1, RSU1, HOXC10, RNF144A, AGTR1, PRDM6, HOXB3, IL17RD, LAMB2, CCN4, COL5A1, ARHGEF40, VIM, PRICKLE1, PAPSS1, CTAG2, LAMA4, POGLUT3, SH3PXD2A, EGFLAM,
FKBP10, LTBP4, WWC3, SPRY4, THBS3, FIBCD1, HOXD8, NID1, HOXC11, GLT8D2, USP32P3, RARG, ADGRA2, NRP2, KRAS, ALDH1A1, ADD3, SPRY1, PRRX1, SELENON, GLI1, EMP1, INPPL1, CDH11, SLIT3,
HERC2P2, COL4A5, DCHS1, RRAGA, INTS3, DOCK1, PCOLCE, LAMC1, TANC1, ATP8A2, TNMD, ADAMTS9, YAP1, NYNRIN, CRTAP, TRIL, ITGA9, LTBP3, COL6A6, LEMD3, CRTAC1, ALCAM, LAMB1, COL21A1, HOXB8,
OGN, CHD3, NPIPA1, NF1P8, MARVELD1, FSTL1, ZCCHC24, FGF11, GPC4, EPB41L2, DVL3, SHC1, MPDZ, CUX2, HOXD13, HOXC4, TIMP4, ECM2, DRGX, SACS, MTMR11, HOXC6, BOK, FZD4, MRC2,
DCAF8, ZNF704, ABL1, ADH1B, H6PD, ATP2B4, ITM2C, IL13RA2, CNTNAP1, NEURL1B, AQP1, MBTPS1, ATN1, CILP2, PIP5K1A, ADAMTS15, ABCA8, MCTP2, SASH1, SLCO2A1, SPARC, TMEM100, SNED1, WNT11, CHRDL1,
CACNA2D3, ATF7, SMOC2, CDH23, PLIN1, DDX17, PCOLCE2, ETV5, NXPH4, ADAMTS2, SERPINH1, SH3PXD2B, XG, LRRC38, GPAT2, GTF2I, PDGFRA, TRARG1, SRRM2, HEPN1, MTCL2, PALM2AKAP2, PTK7, ACIN1, MSRB3,
FMOD, MAST2, MPRIP, PRKACA, FHL1, COL6A3, SVEP1, TEAD2, CALCOCO1, ZC3H11A, POGZ, HSPA12B, ALX4, SEMA3G, NUMA1, TBX18, ARHGEF17, SMARCD3, SSPN, EBF3, ARHGEF11, ATP11A, TMT1B, EVC, CSPG4,
SKI, CRABP2, EMILIN1, PTMS, ADCY6, HOXB9, RBFOX2, GPIHBP1, GFPT2, ENC1, PLEKHG1, MCAM, LAMA2, TRIO, NFIX, TIMP2, LEP, GPD1, PDZRN3, TNS1, AUTS2, ARHGAP31, CRLF1, SPTBN1, FUS,
KANK2, TNPO2, SYNPO, CUL7, HTRA1, GAS1, THBS4, BCL2, CIDEC, MMP2, FAT4, SVIL, HOXB5, PRR32, IL13RA1, COL15A1, MDFI, PLEKHH2, FBXL7, DCAF6, GRIK3, AQP7, ISLR, COL9A3, LRP1,
LIPE, TCF21, MYH8, VSTM4, TNNT3, SETDB1, CLCN4, ITIH5, QPCT, ADIPOQ, RPL12, RUNX1T1, CTDSP2, HSPB6, THBS2, COLEC12, SERPINE2, SLC35E2B, EGFL6, KDM5C, PLEKHA4, SSX2, FBLN2, FBN1, JCAD

Transcription factor: MEOX2 (mesenchyme homeobox 2)
